Relations of Homo sapiens HAPLN2 in MSigDB transcription factor motif sets, through Pathway Commons

HAPLN2 has its expression controlled by HMGA1; LMO2; NR3C1; REPIN1; SMAD3; SOX5; SOX9; TCF3; TFAP4.